Fatal mitochondrial disease due to combined oxidative phosphorylation defect type 3 ORPHA:168566
Homo sapiens, Enrichr library Orphanet Augmented 2021

Set type: genes associated with a disease
Resource: http://www.orphadata.org/

Genes (101):
MRPL21, NDUFS3, SFXN4, PSMB1, C1QBP, UQCC4, AIMP2, COA4, CIAPIN1, DRG1, PDCD2L, MRPL11, POP7, MRM3, PSMD14, TIMM23, SNRPC, MRPL51, CHCHD4, TIMM17A, MRPS12, PSMB6, NHP2, PSMA5, TIMM8A,
ALKBH2, PDRG1, PSMC2, TUFM, PHB1, NDUFAF2, RPL26L1, EBNA1BP2, MRTO4, PSMB7, MRPS28, TRIAP1, MRPL27, MRPS15, TRMT10C, MRPL58, MAIP1, NOP16, MRPL16, IMP4, UQCC6, TOMM22, MRPL13, MRPL39, MRPL32,
NTMT1, MRPL17, PSMA4, TOMM5, TMEM186, TACO1, RPP40, SRPRB, DCTPP1, MRPS16, SNRPD3, RAN, PSMB5, NDUFA8, ATP5MC3, PDCD5, GGCT, TSFM, SNRPF, METTL1, MRPL9, MRPL24, PSMA7, JAGN1, MRPL14,
MRM2, PSMG1, HSD17B10, MRPL36, SNRPE, COQ3, MTCH2, CHCHD1, NDUFAB1, TIMM10, PA2G4, MRPL47, PSMC3, GRPEL1, STOML2, MRPL46, MRPS35, NME1, MRPS18B, PTPMT1, UQCRQ, MRPL15, MRPS7, FH, CCDC51,
SNRNP25
